abnormal hippocampus granule cell layer
Mus musculus, Mouse Genome Informatics, Mammalian Phenotype annotations of single-gene genotypes

any structural anomaly in the layer of the hippocampus composed primarily of granule cells

Identifier: MP:0008285
Synonyms: abnormal stratum granulare morphology
Parent terms: is a abnormal hippocampus layer morphology
Child terms with annotated genes: abnormal hippocampus granule cell morphology (15)

Genes whose perturbation gives this phenotype (7):
- Agt (angiotensinogen): Agt<tm1Afu>/Agt<tm1Afu> PMID:10617578
- Kmt2d (lysine (K)-specific methyltransferase 2D): Kmt2d<Gt(RRT024)Byg>/Kmt2d<+> PMID:25273096
- Zbtb18 (zinc finger and BTB domain containing 18): Zbtb18<tm1Haok>/Zbtb18<tm1Haok> PMID:19409883
- Neurod1 (neurogenic differentiation 1): Neurod1<tm1Mjts>/Neurod1<tm1Mjts> PMID:10639171
- Psap (prosaposin): Psap<tm3.1Ggb>/Psap<tm3.1Ggb> PMID:20015957
- Apc2 (APC regulator of WNT signaling pathway 2): Apc2<tm1Mno>/Apc2<tm1Mno> PMID:22573669
- Reln (reelin): Reln<rl-tg>/Reln<rl-tg> PMID:7972007

Further genes annotated to more specific terms (14):
- Pten (phosphatase and tensin homolog)
- Rnf19a (ring finger protein 19A)
- Rbfox3 (RNA binding protein, fox-1 homolog (C. elegans) 3)
- Atp1a3 (ATPase, Na+/K+ transporting, alpha 3 polypeptide)
- Camk2a (calcium/calmodulin-dependent protein kinase II alpha)
- Cdk5r1 (cyclin dependent kinase 5, regulatory subunit 1)
- Nedd9 (neural precursor cell expressed, developmentally down-regulated gene 9)
- Zfp521 (zinc finger protein 521)
- Mir124a-1hg (Mir124-1 host gene (non-protein coding))
- Tmem108 (transmembrane protein 108)
- Scn1a (sodium channel, voltage-gated, type I, alpha)
- Hivep2 (human immunodeficiency virus type I enhancer binding protein 2)
- Ywhaz (tyrosine 3-monooxygenase/tryptophan 5-monooxygenase activation protein, zeta polypeptide)
- Mir124a-1 (microRNA 124a-1)
